Organism: Homo sapiens
Source: Human Reference Atlas ASCT+B tables
Organ: prostate
References: doi:10.1002/path.5751

Gene markers (3):
KLK3, ACP3, MSMB

Cell type: luminal epithelia, prostate
Located in: Prostate Glandular Acinus
